GO term: positive regulation of dendritic cell differentiation
Species: Sus scrofa
Database: Gene Ontology annotations
Description: Any process that activates or increases the frequency, rate or extent of dendritic cell differentiation.
Identifier: GO:2001200
Parent terms: is a positive regulation of leukocyte differentiation; is a regulation of dendritic cell differentiation
Regulates: positively regulates dendritic cell differentiation
Aspect: biological process
Evidence codes: IEA electronic annotation

Genes annotated directly (1):
- AGER (advanced glycosylation end-product specific receptor): involved in, IEA
